# ZNF266

Organism: Homo sapiens
Source: miEAA, NPInter mature

microRNAs (17):
- hsa-miR-181a-3p
- hsa-miR-181c-3p
- hsa-miR-9-3p
- hsa-miR-323a-3p
- hsa-miR-2355-5p
- hsa-miR-629-3p
- hsa-miR-3187-3p
- hsa-miR-181b-5p
- hsa-miR-593-3p
- hsa-miR-3174
- hsa-miR-484
- hsa-miR-638
- hsa-miR-3165
- hsa-miR-188-3p
- hsa-miR-181d-5p
- hsa-miR-135a-3p
- hsa-miR-335-3p
